Set: GOBP_PRODUCTION_OF_MOLECULAR_MEDIATOR_OF_IMMUNE_RESPONSE
Species: Mus musculus
Database: MSigDB 2026.2.Mm, GO biological process
Description: production of molecular mediator of immune response
Exact source: GO:0002440

Members (226):
6030468B19Rik, Aicda, Angpt1, Aplf, Apoa1, Apoa2, Arg1, Arid5a, Atad5, Atg5, B2m, Batf, Bcl6, Bst2, Btk, Calhm6, Ccr2, Ccr6, Cd160, Cd22, Cd226, Cd244a, Cd27, Cd28, Cd36,
Cd37, Cd40, Cd40lg, Cd55, Cd55b, Cd7, Cd74, Cd81, Cd86, Cd96, Cgas, Clcf1, Clec7a, Clnk, Ctnnbl1, Cuedc2, Cyren, Ddx1, Ddx21, Dennd1b, Dhx36, Dnajb9, Elane, Ephb2, Ercc1,
Evpl, Exo1, Exosc3, Exosc6, Ezh2, F2rl1, Fam3d, Fcer1g, Fcgr2b, Ffar2, Ffar3, Foxp1, Foxp3, Fzd5, Galnt2, Gata3, Gimap3, Gimap5, Gm42742, Gpi1, Hfe, Hk1, Hmces, Hmox1, Hpx,
Hspd1, Htr2a, Icosl, Ifnb1, Ifng, Ighd, Ighm, Il10, Il13, Il13ra2, Il17a, Il17f, Il18, Il18r1, Il1b, Il1r1, Il2, Il21, Il27ra, Il33, Il4, Il4ra, Il5, Il6, Inava,
Irak3, Irf5, Ivl, Jak3, Kit, Klk5, Klk7, Kmt5b, Kmt5c, Lacc1, Laptm5, Lgals4, Lig4, Lilrb4a, Mad2l2, Malt1, Map3k7, Mavs, Mcm3ap, Mif, Mir181b-1, Mir181b-2, Mlh1, Mmp7, Msh2,
Msh3, Msh6, Mzb1, Nbn, Ncaph, Ndfip1, Nfkbiz, Nhej1, Nlrp3, Nmu, Nmur1, Nod2, Nr4a3, Nsd2, Nuggc, Parp3, Paxip1, Pcyt1a, Pgc, Phb1, Phb2, Pkn1, Pkp3, Plcg2, Pms2,
Polb, Polm, Polq, Ppl, Prkcz, Prkdc, Ptpn22, Ptprc, Rbp4, Rev1, Rif1, Rigi, Rnf168, Rnf8, Rsad2, Rtn4, Samhd1, Sanbr, Sash3, Scimp, Sectm1a, Sectm1b, Sema7a, Shld1, Shld2,
Shld3, Siglecg, Sirt1, Slamf1, Slc15a4, Smad7, Smc2, Smc4, Sphk2, Spon2, Stat6, Stx4a, Supt6, Swap70, Tbx21, Tcf3, Tek, Tfrc, Tgfb1, Tgfb2, Tgfb3, Ticam1, Tlr2, Tlr3, Tlr4,
Tlr9, Tmbim6, Tnf, Tnfaip3, Tnfrsf14, Tnfrsf1b, Tnfrsf4, Tnfsf13, Tnfsf4, Traf2, Traf3ip2, Traf6, Trex1, Tril, Trim6, Trp53bp1, Trpm4, Ung, Vpreb3, Vsir, Wnt5a, Xbp1, Xcl1, Xrcc4, Yy1,
Zpbp2
